# chordate embryonic development

Organism: Rattus norvegicus
Source: Gene Ontology annotations
Aspect: biological process
Further genes annotated only to more specific terms: 871
Evidence codes: IBA biological aspect of ancestor; IEA electronic annotation; IEP expression pattern; ISO sequence orthology

The process whose specific outcome is the progression of the embryo over time, from zygote formation through a stage including a notochord and neural tube until birth or egg hatching.

Genes annotated directly (3):
- Fas (Fas cell surface death receptor): involved in, IEP PMID:11331665
- Trip6 (thyroid hormone receptor interactor 6): involved in, IEA; ISO
- Chd7 (chromodomain helicase DNA binding protein 7): involved in, IBA

Genes annotated directly: involved in, IEA (5):
Fgfr2, Ihh, Lrp6, Pkd1, Shh

Genes annotated directly: acts upstream of or within, ISO (5):
- Brca1 (BRCA1, DNA repair associated)
- Lims1 (LIM zinc finger domain containing 1)
- Brca2 (BRCA2, DNA repair associated)
- Cenpu (centromere protein U)
- Vezt (vezatin, adherens junctions transmembrane protein)

Identifier: GO:0043009
Parent terms: is a embryo development ending in birth or egg hatching
Child terms with annotated genes: in utero embryonic development (582); somitogenesis (71); neural plate development (15); neural crest formation (13); neural tube development (191); embryonic skeletal system development (151); pharyngeal system development (34)
